Organism: Danio rerio
Source: Alliance of Genome Resources disease annotations
Evidence codes: IEA electronic annotation

Associated genes (59):
- ptpn22 (protein tyrosine phosphatase non-receptor type 22): implicated via orthology, IEA based on PTPN22 (Hsa)
- nod2 (nucleotide-binding oligomerization domain containing 2): implicated via orthology, IEA based on NOD2 (Hsa)
- tfpia (tissue factor pathway inhibitor a): marker via orthology, IEA based on TFPI (Hsa)
- gstm.1 (glutathione S-transferase mu, tandem duplicate 1): implicated via orthology, IEA based on GSTM1 (Hsa)
- f3a (coagulation factor III, tissue factor a): marker via orthology, IEA based on F3 (Hsa)
- f3b (coagulation factor III, tissue factor b): marker via orthology, IEA based on F3 (Hsa)
- gstm.2 (glutathione S-transferase mu tandem duplicate 2): implicated via orthology, IEA based on GSTM1 (Hsa)
- apoa4a (apolipoprotein A4 a): marker via orthology, IEA based on APOA4 (Hsa)
- tp53 (tumor protein p53): marker via orthology, IEA based on TP53 (Hsa)
- ifng1r (interferon gamma related): implicated via orthology, IEA based on IFNG (Hsa)
- apoa4b.3 (apolipoprotein A4 b, tandem duplicate 3): marker via orthology, IEA based on APOA4 (Hsa)
- hsp70.1 (heat shock cognate 70-kd protein, tandem duplicate 1): marker via orthology, IEA based on Hspa1a (Rno), Hspa1b (Rno)
- adipoqb (adiponectin, C1Q and collagen domain containing, b): marker via orthology, IEA based on ADIPOQ (Hsa)
- mhc1zja (major histocompatibility complex class I ZJA): implicated via orthology, IEA based on RT1-A1 (Rno)
- hspa8 (heat shock protein 8): marker via orthology, IEA based on Hspa8 (Rno)
- mhc1zba (major histocompatibility complex class I ZBA): implicated via orthology, IEA based on RT1-A1 (Rno)
- vegfaa (vascular endothelial growth factor Aa): marker via orthology, IEA based on VEGFA (Hsa)
- mhc1uma (major histocompatibility complex class I UMA): implicated via orthology, IEA based on RT1-A1 (Rno)
- nr3c1 (nuclear receptor subfamily 3, group C, member 1 (glucocorticoid receptor)): implicated via orthology, IEA based on NR3C1 (Hsa)
- cd28 (CD28 molecule): implicated via orthology, IEA based on CTLA4 (Hsa)
- ccr2 (C-C motif chemokine receptor 2): marker via orthology, IEA based on CX3CR1 (Hsa)
- apoa4b.1 (apolipoprotein A4 b, tandem duplicate 1): marker via orthology, IEA based on APOA4 (Hsa)
- mthfr (methylenetetrahydrofolate reductase (NAD(P)H)): implicated via orthology, IEA based on MTHFR (Hsa)
- mhc1zfa (major histocompatibility complex class I ZFA): implicated via orthology, IEA based on RT1-A1 (Rno)
- sele (selectin E): marker via orthology, IEA based on SELL (Hsa)
- foxp3a (forkhead box P3a): marker via orthology, IEA based on Foxp3 (Rno)
- hsp70.3 (heat shock cognate 70-kd protein, tandem duplicate 3): marker via orthology, IEA based on Hspa1a (Rno), Hspa1b (Rno)
- mhc1ula (major histocompatibility complex class I ULA): implicated via orthology, IEA based on RT1-A1 (Rno)
- il10 (interleukin 10): implicated via orthology, IEA based on IL10 (Hsa) | marker via orthology, IEA based on IL10 (Hsa)
- apoa4b.2 (apolipoprotein A4 b, tandem duplicate 2): marker via orthology, IEA based on APOA4 (Hsa)
- il10rb (interleukin 10 receptor subunit beta): implicated via orthology, IEA based on IL10RB (Hsa)
- foxp3b (forkhead box P3b): marker via orthology, IEA based on Foxp3 (Rno)
- mhc2d8.45b1 (major histocompatibility complex class II d8.45b1): implicated via orthology, IEA based on HLA-DPB1 (Hsa)
- hspa1b (heat shock protein family A (Hsp70) member 1B): marker via orthology, IEA based on Hspa1a (Rno), Hspa1b (Rno)
- faslg (Fas ligand (TNF superfamily, member 6)): marker via orthology, IEA based on FASLG (Hsa), Faslg (Rno)
- mhc2dgb (major histocompatibility complex class II DGB gene): implicated via orthology, IEA based on HLA-DPB1 (Hsa)
- fas (Fas cell surface death receptor): marker via orthology, IEA based on FAS (Hsa)
- mhc2dbb (major histocompatibility complex class II DBB gene): implicated via orthology, IEA based on HLA-DPB1 (Hsa)
- hgfa (hepatocyte growth factor a): implicated via orthology, IEA based on HGF (Hsa)
- hsp70l (heat shock cognate 70-kd protein, like): marker via orthology, IEA based on Hspa1a (Rno), Hspa1b (Rno)
- mki67 (marker of proliferation Ki-67): implicated via orthology, IEA based on MKI67 (Hsa)
- gbgt1l9 (globoside alpha-1,3-N-acetylgalactosaminyltransferase 1, like 9): implicated via orthology, IEA based on ABO (Hsa)
- mhc2dab (major histocompatibility complex class II DAB gene): implicated via orthology, IEA based on HLA-DPB1 (Hsa)
- mhc1zea (major histocompatibility complex class I ZEA): implicated via orthology, IEA based on RT1-A1 (Rno)
- ifng1 (interferon gamma 1): implicated via orthology, IEA based on IFNG (Hsa)
- hgfb (hepatocyte growth factor b): implicated via orthology, IEA based on HGF (Hsa)
- mhc1zca (major histocompatibility complex class I ZCA): implicated via orthology, IEA based on RT1-A1 (Rno)
- mhc1uka (major histocompatibility complex class I UKA): implicated via orthology, IEA based on RT1-A1 (Rno)
- mhc2dcb (major histocompatibility complex class II DCB gene): implicated via orthology, IEA based on HLA-DPB1 (Hsa)
- crfb4 (cytokine receptor family member b4): implicated via orthology, IEA based on IL10RB (Hsa)
- adipoqa (adiponectin, C1Q and collagen domain containing, a): marker via orthology, IEA based on ADIPOQ (Hsa)
- pdgfbb (platelet derived growth factor subunit Bb): marker via orthology, IEA based on PDGFB (Hsa)
- gbgt1l1 (globoside alpha-1,3-N-acetylgalactosaminyltransferase 1, like 1): implicated via orthology, IEA based on ABO (Hsa)
- il1fma (interleukin-1 family member A): implicated via orthology, IEA based on IL1RN (Hsa)
- vegfab (vascular endothelial growth factor Ab): marker via orthology, IEA based on VEGFA (Hsa)
- pdgfba (platelet derived growth factor subunit Ba): marker via orthology, IEA based on PDGFB (Hsa)
- mhc1uba (major histocompatibility complex class I UBA): implicated via orthology, IEA based on RT1-A1 (Rno)
- crfb15 (cytokine receptor family member B15): implicated via orthology, IEA based on IL10RB (Hsa)
- mhc1zda (major histocompatibility complex class I ZDA): implicated via orthology, IEA based on RT1-A1 (Rno)

Disease: graft-versus-host disease
An immune system disease that is characterized by recognition by mature donor T cells, that contaminate the allogeneic bone marrow, of the recipient's tissue as foreign, causing a severe inflammatory disease characterized by rashes, diarrhea, and liver disease, and that has material basis in an associated with variation in the interleukin-10 gene (IL10) on chromosome 1q32.
Identifier: DOID:0081267
Synonyms: Graft-Versus-Host Diseases; Graft vs Host Disease; Graft-vs-Host Diseases; GVHD; GVHDS; Homologous Wasting Disease
Parent terms: is a immune system disease
